Organism: Homo sapiens
Source: Gene Ontology annotations
Aspect: biological process
Evidence codes: ISS sequence or structural similarity

Genes annotated directly (2):
- XCL1 (X-C motif chemokine ligand 1): involved in, ISS
- IL40 (interleukin 40): involved in, ISS

GO term: positive regulation of immunoglobulin production in mucosal tissue
Any process that activates or increases the frequency, rate or extent of immunoglobulin production in mucosal tissue.
Identifier: GO:2000558
Synonyms: positive regulation of antibody production in mucosal tissue
Parent terms: is a positive regulation of immunoglobulin production; is a positive regulation of immunoglobulin mediated immune response; is a regulation of immunoglobulin production in mucosal tissue
Regulates: positively regulates immunoglobulin production in mucosal tissue
